acute megakaryocytic leukemia
Caenorhabditis elegans, Alliance of Genome Resources disease annotations

An acute myeloid leukemia that derives from blood-forming tissue in which megakaryocytes proliferate in the bone marrow and circulate in the blood in large numbers.

Identifier: DOID:8761
Synonyms: acute megakaryoblastic leukaemia, FAB M7; acute megakaryoblastic leukemia; acute megakaryoblastic leukemia, FAB M7; acute megakaryoblastic leukemias; Acute Megakaryocytic Leukemias; acute myeloid leukemia, M7
Parent terms: is a acute myeloid leukemia
Child terms with annotated genes: myeloid leukemia associated with Down Syndrome (1)
Evidence codes: IEA electronic annotation

Associated genes (8):
- mes-2 (Histone-lysine N-methyltransferase mes-2): implicated via orthology, IEA based on EZH2 (Hsa)
- pag-3 (Zinc finger protein GFI1 homolog pag-3): marker via orthology, IEA based on GFI1B (Hsa)
- wht-1 (ABC transporter ATP-binding protein/permease wht-1): marker via orthology, IEA based on ABCG2 (Hsa)
- wht-2 (ABC transporter domain-containing protein): marker via orthology, IEA based on ABCG2 (Hsa)
- wht-4 (ABC transporter domain-containing protein): marker via orthology, IEA based on ABCG2 (Hsa)
- wht-5 (ABC transporter domain-containing protein): marker via orthology, IEA based on ABCG2 (Hsa)
- wht-6 (ABC transporter domain-containing protein): marker via orthology, IEA based on ABCG2 (Hsa)
- wht-8 (ABC transporter domain-containing protein): marker via orthology, IEA based on ABCG2 (Hsa)

Further genes annotated to more specific terms (1):
elt-1
